Organism: Homo sapiens
Source: miEAA, miRPathDB GO Biological process mature

microRNAs (2):
hsa-miR-146a-5p hsa-miR-374c-3p

microRNA set: positive regulation of interleukin-10 production
